Relations of Homo sapiens IL18R1 in MSigDB transcription factor motif sets, through Pathway Commons

IL18R1 has its expression controlled by FOXO4; LEF1.